Gene list: NF-kB Signaling Activation in Huntington Disease
Species: Homo sapiens
Database: Enrichr library Elsevier Pathway Collection
Set type: genes taking part in a curated pathway
Resource: http://www.transgene.ru/disease-pathways/

Genes (15):
IKBKG, CASP3, IKBKB, CASP8, CASP9, CXCL8, IL1B, CCL2, CHUK, NFKBIA, TNF, IL6, HTT, CASP6, BCL2L1
